# ZNF628 (zinc finger protein 628)

Organism: Homo sapiens
Source: ChEA3 tissue library, brain
Content: genes co-expressed with the factor in samples of this tissue

Co-expressed genes (300):
RP11-361M4.1, MRGPRX1, HMGA1P8, ERF, KHSRP, GANAB, TRIM28, U2AF2, EEF2, ATXN2L, FSCN1, AKT1, ACTN4, RAVER1, EIF4G1, MAZ, SF3A2, COL6A4P2, SLC4A2, RP11-22B23.2, GNB2, ARHGDIA, GGTLC4P, GIPC1, PRRC2A,
GGTLC1, GJD3, KRT28, LASP1, PRKCSH, PFN1, ZYX, VARS1, AGRN, TSSK5P, PPAN-P2RY11, P4HB, BAG6, RP11-388M20.7, SEPTIN9, RP11-598D12.4, RP11-551L14.7, RP11-214K3.5, LMNB2, GNAI2, HMGA1, AC003006.7, CALR, HNRNPUL1, CNOT12,
DAG1, FXYD6-FXYD2, PIK3R2, FASN, SEC61A1, EIF5A, TTYH3, VCP, PLXNB2, SZRD1, IRF2BP1, BCL9L, SCRIB, STRN4, NACC1, CSK, NIBAN2, LLGL1, TNRC18, FADS2, BTBD2, SH3GL1, RAB1B, SCAF1, DBN1,
H1-10, TMEM132A, INTS1, CAPN1, LAMA5, FLNA, MLLT1, PPP1R14B, WDR1, ATP13A1, FURIN, PPP6R1, PIEZO1, TLN1, LMF2, CD151, GRN, RAPGEF1, ZSWIM4, RP5-996D20.3, RALY, SBNO2, TMEM259, PPDPF, ZNF865,
PKM, ARFGAP1, HDGF, CIC, CARM1, FBRS, PKN1, MYO5BP1, SLC7A5, BRD2, HCFC1, CDK16, BLTP2, CH17-184J24.1, NHSL3, CSNK1D, AP3D1, LIMK1, GPSM1, RP11-80H5.5, GALNT2, EHBP1L1, MAF1, MYO1C, PPP1R18,
PXN, RP11-107P7.6, PLEC, USP19, YBX1, HOMER3, BSG, ADCK5, LRP5, ABHD17A, ACTR3P2, DCAF15, LRRC59, NFE2L1, SLC67A1-AS, EIF3B, G6PD, BCAR1, SDF4, PBX2, PLXNA1, UBA1, OGDH, NDST1, BHLHA15,
HNRNPA3P15, RNF40, KDM5C, CSNK1E, SLC52A2, ITPR3, SERPINH1, LDB1, NLGN2, TSPAN4, TESK1, NUCB1, RAB11B, FTH1P1, RP1-209B5.2, RP11-83M16.3, SCARF2, SELENON, TRAF7, ITGA3, HNRNPL, FLII, TBC1D2B, ANKRD52, SLC7A1,
SLC39A7, CAPN2, FAM89B, EIF4H, CAVIN1, PTMS, CTB-50L17.10, AC126365.1, REPIN1, TNFRSF12A, APH1A, MAP2K2, SH2B1, CAPNS1, RAB5C, CDH24, KIRREL1, SBF1, GPC1, CHERP, TRIM53AP, BOP1, PRR12, ACTN1, LAMP1,
DMPK, SH3BP5L, EFNA2, CAPN15, TEKTIP1, NELFB, IGFBP2, MGAT4B, KLF16, SF1, TRAF4, MSN, HDAC7, LZTS2, POLR2A, ADAM15, SGTA, PTPRF, PCNX3, FLNC, ZMIZ2, RHOC, FBXW5, CHPF2, SLC75A1,
TMEM86A, TAGLN2, DRAP1, VAT1, MGRN1, TGFB1, XXBAC-BPG246D15.9, RNF139, MYH9, SND1, FKBP10, OR4F13P, ECM1, MARCKSL1, RPS6KA4, TFE3, PSMD3, TPM4, IL31RA, NT5DC2, ACADVL, CABIN1, RAI1, E2F1, FLNB,
JUP, HDAC10, PPP1CA, MCL1, SHC1, KDM6B, AC002486.2, EIF3C, AP1S1, SENP3, EFHD2, CCAR2, AMDHD2, CACNG7, PDIA3, ANAPC2, TMEM94, RHOD, NDOR1, ECE1, ZC3H7B, ATN1, SCAMP4, TPD52L2, LSM14B,
MYOF, DCHS1, SSBP4, MAN2B1, NCOR2, PACS1, ABL1, UBTF, ADRM1, PTBP1, CIZ1, RPL8, SLC16A13, PRR25, SLC38A10, SEMA3F, CHPF, GPAA1, GNAS, TUBB4B, PTK7, SRC, COL4A2, MBOAT7, WIZ
